# stearoyl-[ACP] desaturase activity

Organism: Arabidopsis thaliana
Source: Gene Ontology annotations
Aspect: molecular function
Evidence codes: IBA biological aspect of ancestor; IDA direct assay; IEA electronic annotation; IMP mutant phenotype

Catalysis of the reaction: 2 H+ + O2 + octadecanoyl-[ACP] + 2 reduced [2Fe-2S]-[ferredoxin] = (9Z)-octadecenoyl-[ACP] + 2 H2O + 2 oxidized [2Fe-2S]-[ferredoxin].

Genes annotated directly (7):
- AT3G02610 (plant stearoyl-acyl-carrier desaturase family protein): enables, IMP PMID:27462083; IDA PMID:27681170; IMP PMID:27681170; IEA; 1 more
- SSI2 (Plant stearoyl-acyl-carrier-protein desaturase family protein): enables, IMP PMID:11481500; IMP PMID:12232421; IDA PMID:19716420; IEA; 1 more
- FTM1 (Plant stearoyl-acyl-carrier-protein desaturase family protein): enables, IEA; IBA
- AT3G02620 (Plant stearoyl-acyl-carrier-protein desaturase family protein): enables, IEA; IBA
- AT5G16240 (Plant stearoyl-acyl-carrier-protein desaturase family protein): enables, IMP PMID:27462083; IEA; IBA
- AT3G02630 (Plant stearoyl-acyl-carrier-protein desaturase family protein): enables, IEA; IBA
- AT5G16230 (Plant stearoyl-acyl-carrier-protein desaturase family protein): enables, IMP PMID:27462083; IDA PMID:27681170; IMP PMID:27681170; IEA; 1 more

Identifier: GO:0045300
Parent terms: is a oxidoreductase activity, acting on paired donors, with oxidation of a pair of donors resulting in the reduction of molecular oxygen to two molecules of water
